GO term: serine/threonine protein kinase complex
Species: Saccharomyces cerevisiae S288C
Database: Gene Ontology annotations
Description: A protein complex which is capable of protein serine/threonine kinase activity.
Identifier: GO:1902554
Parent terms: is a protein kinase complex
Child terms with annotated genes: cyclin-dependent protein kinase holoenzyme complex (43); cAMP-dependent protein kinase complex (4); protein kinase CK2 complex (4); Dbf4-dependent protein kinase complex (2); carboxy-terminal domain protein kinase complex (15); PAR polarity complex (3); Atg1/ULK1 kinase complex (6); Gin4 complex (8); Ire1 complex (1)
Aspect: cellular component
Evidence codes: IPI physical interaction

Genes annotated directly (4):
- CBK1 (serine/threonine protein kinase CBK1): part of, IPI PMID:25966461
- DBF20 (serine/threonine-protein kinase DBF20): part of, IPI PMID:9528782
- MOB1 (Mob1p): part of, IPI PMID:9528782
- MOB2 (Mob2p): part of, IPI PMID:25966461

Further genes annotated to more specific terms (71):
- CDC3 (septin CDC3)
- CLB5 (B-type cyclin CLB5)
- RAD3 (TFIIH/NER complex ATP-dependent 5'-3' DNA helicase subunit RAD3)
- ATG29 (Atg29p)
- DBF4 (protein serine/threonine kinase activating protein DBF4)
- CLN3 (cyclin CLN3)
- ATG17 (protein kinase regulatory subunit ATG17)
- CDC11 (septin CDC11)
- IRE1 (bifunctional endoribonuclease/protein kinase IRE1)
- CLB1 (B-type cyclin CLB1)
- TFB4 (TFIIH/NER complex subunit TFB4)
- TFB6 (TFIIH complex subunit TFB6)
- BEM1 (phosphatidylinositol-3-phosphate-binding protein BEM1)
- CDC24 (Rho family guanine nucleotide exchange factor CDC24)
- BNI5 (Bni5p)
- CLG1 (Clg1p)
- TPK3 (cAMP-dependent protein kinase catalytic subunit TPK3)
- SHS1 (septin SHS1)
- PCL1 (Pcl1p)
- SSL2 (TFIIH/NER complex ATPase/helicase subunit SSL2)
- GIN4 (protein kinase GIN4)
- PCL8 (Pcl8p)
- CCL1 (TFIIH complex kinase subunit CCL1)
- BCY1 (cAMP-dependent protein kinase regulatory subunit BCY1)
- CLN2 (cyclin CLN2)
- TPK2 (cAMP-dependent protein kinase catalytic subunit TPK2)
- CTK2 (Ctk2p)
- BUR2 (Bur2p)
- CKA1 (casein kinase 2 catalytic subunit CKA1)
- PCL6 (Pcl6p)
- PCL2 (cyclin PCL2)
- CDC12 (septin CDC12)
- CLB6 (B-type cyclin CLB6)
- PHO80 (Pho80p)
- CLN1 (cyclin CLN1)
- CDC28 (cyclin-dependent serine/threonine-protein kinase CDC28)
- PCL7 (Pcl7p)
- CDC7 (serine/threonine protein kinase CDC7)
- KIN28 (TFIIH complex serine/threonine-protein kinase subunit KIN28)
- ATG31 (Atg31p)
- PCL9 (Pcl9p)
- SGV1 (cyclin-dependent serine/threonine protein kinase SGV1)
- SRB8 (Srb8p)
- TFB5 (TFIIH complex subunit TFB5)
- CTK1 (cyclin-dependent serine/threonine protein kinase CTK1)
- KDX1 (putative protein kinase KDX1)
- CLB2 (B-type cyclin CLB2)
- CLB3 (B-type cyclin CLB3)
- CLA4 (serine/threonine protein kinase CLA4)
- SSN8 (cyclin-dependent protein serine/threonine kinase regulator SSN8)
- SSN2 (Ssn2p)
- TFB2 (TFIIH/NER complex subunit TFB2)
- CDC10 (septin CDC10)
- CKB1 (casein kinase 2 regulatory subunit CKB1)
- PCL10 (Pcl10p)
- SSL1 (TFIIH/NER complex subunit SSL1)
- TFB1 (TFIIH/NER complex subunit TFB1)
- ATG1 (serine/threonine protein kinase ATG1)
- ATG11 (autophagy protein ATG11)
- PHO85 (cyclin-dependent serine/threonine-protein kinase PHO85)
- CTK3 (Ctk3p)
- SSN3 (cyclin-dependent serine/threonine protein kinase SSN3)
- TPK1 (cAMP-dependent protein kinase catalytic subunit TPK1)
- CKS1 (cyclin-dependent protein kinase regulatory subunit CKS1)
- CKA2 (casein kinase 2 catalytic subunit CKA2)
- PCL5 (Pcl5p)
- TFB3 (TFIIH/NER complex subunit TFB3)
- ATG13 (serine/threonine protein kinase regulatory subunit ATG13)
- CLB4 (B-type cyclin CLB4)
- NAP1 (histone chaperone NAP1)
- CKB2 (casein kinase 2 regulatory subunit CKB2)
